# axon development (GO:0061564)

Organism: Caenorhabditis elegans
Source: WormEnrichr library Coexpression Predicted GO Biological Process 2018
Set type: genes predicted for the term from their co-expression with genes already linked to it

Genes (187):
abts-3 acy-1 acy-3 aex-3 ajm-1 alg-1 apa-2 apl-1 asd-2 atgp-1 B0198.3 bicd-1 blmp-1 bug-1 camt-1 ccb-1 cdh-3 cdk-14 ceh-48 ceh-6 cfi-1 che-12 che-2 che-3 clip-1
col-76 cpna-5 crb-1 daf-19 daf-3 ddr-1 deb-1 dep-1 dgk-1 dgn-1 dlg-1 dlk-1 dsh-1 dyc-1 dyn-1 dys-1 efn-2 egl-15 egl-19 egl-2 egl-30 egl-44 egl-8 eps-8 exc-5
exc-7 F10E7.9 F43B10.1 F47G4.4 F54D1.6 feh-1 fmi-1 frm-2 frm-3 ftt-2 gar-3 gbb-1 gid-2 gldi-7 gpb-1 grdn-1 gsa-1 hbl-1 hda-4 hif-1 hlb-1 hlh-30 ikb-1 jac-1 jmjd-3.1
jnk-1 jph-1 kin-2 kin-20 kin-29 kin-36 klc-2 kpc-1 lad-2 ldb-1 let-526 lgc-39 lin-14 lin-17 lin-2 lin-59 lrch-1 madd-2 magi-1 mapk-15 mig-10 mig-15 mig-6 mrp-1 myrf-2
nab-1 nhr-3 nlg-1 pac-1 pat-2 pat-4 pha-4 plc-1 plx-2 pros-1 pry-1 ptb-1 ptp-3 ptrn-1 rbc-1 rfip-1 rhgf-2 rpm-1 rrc-1 sad-1 sax-3 sdpn-1 sem-4 set-30 shn-1
slo-1 sma-9 smp-1 snf-1 snf-11 soc-2 spc-1 stn-1 sup-12 sup-37 svh-5 syd-1 syd-2 syg-1 syg-2 tag-343 tax-6 tln-1 toca-1 tpa-1 tsp-14 ttx-1 tub-2 uig-1 unc-10
unc-103 unc-112 unc-115 unc-13 unc-14 unc-16 unc-18 unc-2 unc-33 unc-36 unc-41 unc-43 unc-44 unc-49 unc-5 unc-51 unc-53 unc-6 unc-64 unc-68 unc-70 unc-73 unc-79 unc-80 unc-82
unc-83 unc-9 unc-96 vab-10 vab-3 vhp-1 Y67D8C.9 zag-1 ZC190.4 zfh-2 zfp-1 zoo-1
